Organism: Homo sapiens
Source: Harmonizome dataset DisGeNET Gene-Disease Associations
Set type: disease
Association: gene-disease associations curated from genetic association studies
Measurement: genetic association by data aggregation from genome-wide association and other genetic association studies

Genes (38):
- CREM (cAMP responsive element modulator)
- TGM1 (transglutaminase 1)
- HBA2 (hemoglobin subunit alpha 2)
- GSTM3 (glutathione S-transferase mu 3)
- GADD45A (growth arrest and DNA damage inducible alpha)
- ANKRD55 (ankyrin repeat domain 55)
- INTS13 (integrator complex subunit 13)
- BTG2 (BTG anti-proliferation factor 2)
- FRMD3 (FERM domain containing 3)
- HBD (hemoglobin subunit delta)
- KRT17 (keratin 17)
- HBB (hemoglobin subunit beta)
- AHNAK (AHNAK nucleoprotein)
- EGFR (epidermal growth factor receptor)
- CDK6 (cyclin dependent kinase 6)
- RPA1 (replication protein A1)
- RAB11A (RAB11A, member RAS oncogene family)
- CDKN1B (cyclin dependent kinase inhibitor 1B)
- TGFA (transforming growth factor alpha)
- NT5C3A (5'-nucleotidase, cytosolic IIIA)
- TOB1 (transducer of ERBB2, 1)
- HBA1 (hemoglobin subunit alpha 1)
- CD28 (CD28 molecule)
- SERPINB9 (serpin family B member 9)
- RSU1 (Ras suppressor protein 1)
- ZNF683 (zinc finger protein 683)
- AHR (aryl hydrocarbon receptor)
- HBG1 (hemoglobin subunit gamma 1)
- NFE2L2 (NFE2 like bZIP transcription factor 2)
- EPPK1 (epiplakin 1)
- CYP1A1 (cytochrome P450 family 1 subfamily A member 1)
- PTGER4 (prostaglandin E receptor 4)
- CYCS (cytochrome c, somatic)
- GABPA (GA binding protein transcription factor subunit alpha)
- OSM (oncostatin M)
- GSTM1 (glutathione S-transferase mu 1)
- ITGB2 (integrin subunit beta 2)
- CX3CR1 (C-X3-C motif chemokine receptor 1)

Gene set: Chloracne
Link: https://www.disgenet.org/browser/0/1/0/C0263454
